# exudative vitreoretinopathy

Organism: Drosophila melanogaster
Source: Alliance of Genome Resources disease annotations
Evidence codes: IEA electronic annotation

A retinal vascular disease characterized by the prevention of blood vessel formation at the edges of the retina and the hemorrhage of the blood vessels in the retina.

Associated genes (8):
- CG31345 (uncharacterized protein): implicated via orthology, IEA based on Capsl (Mmu)
- fz4 (frizzled 4): implicated via orthology, IEA based on Fzd4 (Mmu)
- Tsp2A (Tetraspanin 2A): implicated via orthology, IEA based on Tspan12 (Mmu)
- arm (armadillo): implicated via orthology, IEA based on Ctnnb1 (Mmu)
- arr (arrow): implicated via orthology, IEA based on Lrp5 (Mmu)
- lbm (late bloomer): implicated via orthology, IEA based on Tspan12 (Mmu)
- Tsp68C (Tetraspanin 68C): implicated via orthology, IEA based on Tspan12 (Mmu)
- CG10126 (uncharacterized protein): implicated via orthology, IEA based on Capsl (Mmu)

Identifier: DOID:0050535
Synonyms: familial exudative vitreoretinopathy; FEVR
Parent terms: is a retinal vascular disease; is a Hereditary Eye Diseases; is a Eye Abnormalities
Child terms with annotated genes: exudative vitreoretinopathy 7 (1); exudative vitreoretinopathy 5 (3); exudative vitreoretinopathy 4 (1); exudative vitreoretinopathy 1 (1)
